PMC9353715-Table 8.xlsx-Sheet1-Table S8 The Genes Induced By IR Fold-Change 2 INSR
Homo sapiens, Enrichr library Rummagene kinases

Study: PMC9353715
Set type: gene sets mined from supplementary tables of open-access papers
Resource: https://rummagene.com/

Genes (1096):
A2M, AARD, ABCA7, ABCC9, ABHD14B, ABLIM2, ABRA, ACAD8, ACER2, ACOT11, ACOT6, ACOX2, ACP3, ACRBP, ACTA2, ACTRT3, ADA, ADAM12, ADAMTS12, ADAMTS19, ADAMTSL4, ADAT2, ADAT3, ADGRE1, ADGRG6,
ADRB2, ADSS1, AEBP1, AFF3, AGAP2, AGMO, AGT, AHNAK2, AIG1, AKAP14, AKIRIN2, ALDH1A2, ALDH1A3, ALDH3B1, ALOXE3, AMIGO3, ANK1, ANKFY1, ANKRD39, ANKRD54, AOC2, AOX1, APOBEC1, APOE, APOL6,
AQP4, ARC, ARFGEF3, ARHGAP19, ARHGAP20, ARHGAP23, ARHGAP45, ARHGAP5, ARHGEF17, ARHGEF19, ARHGEF39, ARL13B, ARL16, ARMC3, ARMCX5, ART3, ASB4, ASCL2, ASF1A, ASPA, ASPN, ASXL1, ATOH1, ATP10B, ATP13A5,
ATP1A3, ATP6V0A2, ATP8B2, B3GALT2, B3GALT5, B9D2, BAIAP2L1, BBS10, BBS12, BCL9, BCO2, BEND3, BEX1, BEX2, BMP2, BMP5, BMPER, BMPR1B, BPIFC, BRF2, BUD31, C1D, C1QA, C1QB, C1QC,
C1QL3, C1QTNF4, C3AR1, CABLES2, CACNA1B, CACNG5, CACTIN, CAMK2N1, CAPN10, CAPN6, CASQ2, CBFA2T3, CCDC117, CCDC120, CCDC158, CCDC159, CCDC18, CCDC184, CCDC51, CCDC57, CCDC71, CCL22, CCL4, CCL4L1, CCL4L2,
CCL7, CCN4, CCNA1, CCNF, CCR1, CCSAP, CD109, CD24, CD247, CD274, CD2AP, CD37, CD3D, CD53, CD5L, CD68, CD72, CD74, CDC25B, CDC42EP2, CDC6, CDCA3, CDCA5, CDCA7, CDHR2,
CDK18, CDK20, CDS1, CDYL, CDYL2, CELF5, CELSR2, CENPN, CEP112, CEP131, CERS1, CERS3, CFAP74, CFP, CHGB, CHID1, CHRM3, CHST7, CHURC1-FNTB, CILK1, CISH, CLDN15, CLEC7A, CLMP, CLN6,
CLP1, CMC2, CMTM8, CMTR2, CNKSR3, CNMD, CNN3, CNNM1, CNNM4, CNTN6, COL14A1, COL1A1, COL20A1, COL27A1, COL6A6, COPS7B, CPA4, CPM, CR2, CREG2, CREM, CRHR1, CRIP2, CRISPLD1, CRISPLD2,
CROCC, CSDC2, CTSS, CTSZ, CUBN, CUL9, CX3CR1, CXCL10, CXCL11, CXCL9, CYB561A3, CYBA, CYBB, CYP1B1, CYP46A1, CYS1, CYSLTR1, DAAM2, DACT1, DAZAP1, DBF4, DBN1, DBNDD1, DCAF12L1, DCAF12L2,
DDC, DDIAS, DDIT4, DENND1B, DENND2B, DENND4B, DGKQ, DHX40, DKK3, DLGAP3, DLK1, DMAC2L, DNAAF5, DNAH2, DNAH3, DNAJB1, DNAJB5, DNAJB8, DNASE2, DOCK6, DOCK8, DOK5, DOK7, DPF3, DPH3,
DPH3P1, DPP10, DPP4, DRAP1, DROSHA, DTNA, DTX1, DUS1L, DUSP4, DUSP7, DUT, DYNLL2, E2F7, EARS2, EBF4, ECSIT, EDN3, EEPD1, EFCC1, EFHC2, EFHD1, EFNB3, EHBP1L1, ELAC2, ELF4,
ELOVL2, ELOVL7, EMC10, EMC9, EMX2, ENO2, ENO3, ENPEP, ENPP1, ENPP3, ENPP6, ENTPD1, EPHB1, EPHB6, EPS15, EPS8L2, ERCC2, ERCC6L, ERG, ERICH4, ERMN, ERO1A, ESCO2, ESM1, EXOSC5,
EXTL1, FAM107A, FAM110B, FAM117A, FAM151B, FAM216A, FAM220A, FAM220BP, FAM43B, FAM89A, FANCB, FANCD2, FANCF, FASTKD3, FBXL19, FBXL22, FBXW8, FCGR1A, FCGR1BP, FCGR2A, FCGR2B, FCGR2C, FCHO1, FEM1A, FGD4,
FGF17, FGFBP3, FGGY, FHOD3, FIBIN, FILIP1, FKTN, FLVCR2, FMO1, FMO2, FNDC7, FNTB, FOXH1, FOXR2, FRS3, FSD1L, FSIP2, FYB1, FZD8, GABBR2, GABRB1, GABRG3, GALNT15, GAREM2, GAS1,
GAS2L2, GBX1, GCNT7, GCOM1, GDF9, GDPD2, GDPD3, GDPGP1, GEM, GEN1, GFAP, GGCT, GGT7, GID4, GIMAP8, GINS1, GJB1, GJC2, GLIPR1, GLIS3, GLT1D1, GNG8, GOSR2, GP1BB, GPATCH3,
GPLD1, GPN2, GPR149, GPR150, GPR162, GPR173, GPR180, GPR21, GPR37, GPR75, GPRIN1, GRHL1, GRIA1, GRIP2, GRPEL2, GSPT2, GSTO2, GTF2H3, GTF3C2, GTF3C4, GTPBP10, GUK1, GYPC, H1-1, H1-10,
H2AC25, H2AC4, H2AC8, H2BC5, HARS2, HAUS4, HBS1L, HCRT, HDX, HEBP2, HECTD3, HECW1, HEMGN, HEPHL1, HEXB, HEXD, HFE, HGH1, HHIPL2, HIGD1B, HMCN1, HORMAD2, HPGD, HPX, HRAS,
HSD17B6, HSFY1, HSFY2, HSPBP1, HUNK, HYAL1, ICMT, IDH3G, IER5, IFIT1, IFIT1B, IGDCC4, IGF1, IKZF4, IL1RN, IL7R, IMPG2, INAFM2, ING2, INHBA, INMT, INPP5A, IPO9, IRF4, ISG20L2,
ISYNA1, ITGA7, ITGAX, ITGB4, JAKMIP3, JRKL, KANSL1L, KAZALD1, KBTBD2, KCNC2, KCNE4, KCNK13, KCNK3, KCNMB4, KCNN1, KCNQ5, KCTD5, KDELR3, KHK, KIF15, KIF24, KIF26B, KIF3C, KIF4A, KIF4B,
KLC2, KLF11, KLF12, KLF4, KLHL15, KLHL8, KLK14, KLK6, KLK8, KNCN, KNDC1, KNTC1, KRT73, KSR2, KXD1, KY, LAIR1, LAIR2, LAMA3, LAMB2, LAPTM5, LARGE2, LAT, LBP, LDLR,
LDLRAD3, LGR5, LHX6, LILRA5, LIMA1, LINC02210-CRHR1, LIPE, LIPH, LIPT2, LIX1, LMNTD1, LMO3, LOX, LPAR1, LPAR2, LRATD1, LRFN5, LRIG3, LRPPRC, LRRC15, LRRC25, LRRC75A, LRRIQ1, LSM1, LURAP1,
LURAP1L, LYPD1, LYPLA2, LYSMD4, LZTS3, M1AP, MAFB, MAG, MAGT1, MAL, MAML3, MANF, MAOB, MAP10, MAP4, MAP6D1, MAPK13, MARK2, MBD3, MBLAC1, MBOAT7, MBP, MC1R, MCCC2, MCTP1,
MEGF10, MEGF8, MELTF, MERTK, METRNL, METTL13, METTL18, METTL25, MEX3A, MFAP5, MGST1, MIB2, MIGA2, MILR1, MLC1, MLLT6, MLPH, MMP10, MMP11, MMP12, MMP3, MMP9, MOBP, MOG, MOV10,
MPPED1, MPST, MPZL2, MRAS, MRI1, MROH5, MRPL41, MRPS22, MRPS24, MRPS26, MRPS30, MSANTD1, MSR1, MTERF1, MTERF4, MTFP1, MTHFR, MTHFS, MTMR9, MTRF1L, MUTYH, MYBBP1A, MYD88, MYLIP, MYO18B,
MYO1H, MYO3B, MYO5B, MYO7A, MYZAP, NAA10, NAALAD2, NAALADL1, NADSYN1, NAGLU, NALF2, NANS, NAPRT, NASP, NAT1, NAT2, NBR1, NDNF, NDRG1, NECTIN2, NEFM, NEK10, NEK3, NEXN, NFKBIL1,
NHEJ1, NHSL2, NKD1, NLRC5, NNMT, NOD1, NOL4, NPAS1, NPHP3, NPHP4, NPY, NQO2, NR1H3, NR1H4, NRAP, NRDE2, NRG3, NRIP3, NRN1, NSRP1, NSUN6, NT5DC3, NTHL1, NUAK1, NUP43,
NXF3, NYAP2, OAF, OAS2, OASL, OBSCN, OIP5, OPALIN, OPRL1, OSBPL5, OSBPL7, OTUD7A, OVCA2, OXSR1, P2RY2, P2RY6, PACRG, PAFAH2, PAPOLG, PAQR8, PARP14, PATZ1, PCBP3, PCDHA9, PCDHAC1,
PCDHB3, PCDHGA3, PCP4L1, PDE9A, PDGFRL, PDHX, PDIA5, PDLIM2, PDZRN3, PDZRN4, PECR, PELP1, PET100, PEX5L, PFDN2, PFDN6, PHACTR1, PHKA2, PHRF1, PIF1, PIGL, PIK3CB, PILRB, PINK1, PIRT,
PKDCC, PKP3, PLA2G4C, PLAAT3, PLAG1, PLAU, PLCB3, PLCH1, PLD5, PLEKHA8, PLEKHA8P1, PLEKHG4, PLEKHH3, PLEKHN1, PLPP6, PLTP, PLVAP, PLXDC2, PML, PMS2, PNPLA8, PNPO, POF1B, POGLUT2, POLL,
POLR2M, POLR3G, POMGNT1, POMT1, POU2AF1, POU3F1, PPFIA3, PPFIBP2, PPIG, PPM1B, PPM1M, PPP1R1A, PPP1R3B, PPP3CC, PPTC7, PRDM16, PRKCZ, PRMT1, PRMT6, PRMT9, PROB1, PRODH, PROX2, PRR18, PRR5,
PRRT3, PRSS27, PRSS35, PSMA8, PSMB9, PSMD3, PSTPIP1, PTGDS, PTPMT1, PTPN20, PTPN7, PTPRC, PTPRH, PUS3, PVALB, PXYLP1, PYCR2, PYY, PYY3, QRICH2, QSER1, RAB11FIP2, RABGAP1, RABL6, RAC1,
RAI2, RALB, RAMP3, RARA, RASA4, RASA4B, RASGRF1, RASSF5, RBM6, RECQL4, REP15, REPS1, RFTN1, RFX2, RGL3, RGS11, RGS5, RGS9, RHEBL1, RIDA, RIN3, RING1, RIPK2, RIT2, RNF128,
RNF183, RNF187, RNF24, ROBO1, RPH3A, RPS17, RPS6KA4, RPUSD4, RSAD1, RSAD2, RSPH9, RTL4, RWDD3, RXFP3, S100A4, SAC3D1, SAT2, SAXO6, SCEL, SCN5A, SCRT1, SDF2L1, SDR42E1, SEC63, SELENBP1,
SENP1, SERGEF, SERPINB12, SERPIND1, SERTAD4, SETD4, SETDB2, SEZ6L2, SF3B3, SFRP4, SGMS2, SH2D2A, SH2D4A, SH2D4B, SH2D5, SH3BGRL2, SH3GL2, SHANK1, SHC3, SHPK, SHQ1, SHROOM1, SKA1, SLAIN1, SLC10A1,
SLC10A3, SLC12A5, SLC12A7, SLC12A9, SLC13A5, SLC16A1, SLC18B1, SLC22A12, SLC23A3, SLC24A1, SLC24A2, SLC25A18, SLC25A35, SLC25A45, SLC27A3, SLC27A6, SLC29A2, SLC35G1, SLC38A5, SLC39A13, SLC43A3, SLC52A3, SLC5A1, SLC5A6, SLC66A3,
SLC6A13, SLC6A15, SLC6A4, SLC6A9, SLCO2A1, SLITRK4, SLITRK6, SLX1A, SLX1B, SMG1, SMIM11, SMO, SMS, SMYD4, SNAP25, SNPH, SNX8, SORBS1, SORL1, SOX13, SP4, SPATA21, SPATA2L, SPI1, SPOCK1,
SPOCK2, SPRED2, SPSB4, SRL, SRPX, SRRM3, SRSF12, SSC4D, ST14, ST18, STARD8, STAT5B, STK11, STK11IP, STK31, STK36, STMN2, STMN4, STON2, STRA6, STX17, STX7, SUPT7L, SUSD5, SV2C,
SVIP, SVOP, SYNJ2, SYNM, SYNPR, SYT13, SYT15, SYT15B, SYT17, SYT3, SYT9, SYTL5, TAB1, TAC1, TADA2B, TAF11, TAF12, TAF3, TAF6, TAMM41, TAS1R1, TBC1D10C, TBC1D14, TBC1D16, TBC1D17,
TBC1D8, TBPL1, TBPL2, TBX1, TBX22, TECRL, TEK, TENM2, TEPSIN, TERF2IP, TFCP2L1, TGFBRAP1, THAP12, THAP3, THUMPD1, TIAM2, TICAM1, TIE1, TIFA, TIMP1, TINAGL1, TIPIN, TIRAP, TK2, TLR6,
TM4SF4, TMCO4, TMEM115, TMEM119, TMEM120B, TMEM121B, TMEM126B, TMEM132E, TMEM151A, TMEM158, TMEM17, TMEM175, TMEM182, TMEM231, TMEM25, TMEM26, TMEM37, TMEM40, TMEM50B, TMEM59L, TMEM63A, TMEM69, TMEM71, TMEM98, TMIE,
TMPRSS9, TNC, TNNI1, TOLLIP, TOM1L1, TPO, TPPP3, TPST1, TRAF1, TRAF3IP2, TREM2, TRIM21, TRIM36, TRIM39, TRIM47, TRIM59, TRIM7, TRMT2B, TRNP1, TRPC1, TRPM4, TRPM6, TRPV3, TSPAN11, TSPAN2,
TSR3, TTC38, TTLL9, TTN, TUBB2B, TULP2, TUT4, TXNRD3, TYROBP, UBA5, UBALD2, UBD, UBE2D1, UBE2QL1, UBQLN2, UBXN4, UCK2, UGP2, UNC13A, UNC13C, UNC13D, UNG, UPF3A, USF1, USP26,
USP35, USP4, USP49, USP51, UTP3, VASH2, VAV2, VCPIP1, VPS37B, VSNL1, VSTM4, VTN, VWCE, WASL, WBP1, WDR24, WDR25, WDR31, WDR5, WDR53, WDR72, WDR77, WNT4, WRAP53, XAF1,
XPNPEP3, XRCC1, XRCC3, XYLT2, YAF2, YBX3, YEATS4, YJU2, ZAN, ZBTB3, ZBTB33, ZCCHC3, ZDHHC1, ZDHHC8, ZFYVE27, ZFYVE9, ZMYND19, ZNF235, ZNF496, ZPR1, ZSWIM8
